Endocardial cell, Embryo
Mus musculus, CellMarker 2.0

Cell Ontology: CL:0002350
Papers: Defining the earliest step of cardiovascular lineage segregation by single-cell RNA-seq. Science (New York, N.Y.) 2018 (PMID 29371425)
Tissue: Embryo
Condition: normal

Marker genes (7):
- Cdh5 (cadherin 5): single-cell sequencing (PMID 29371425)
- Fli1 (Fli1 proto-oncogene, ETS transcription factor): single-cell sequencing (PMID 29371425)
- Gata2 (GATA binding protein 2): single-cell sequencing (PMID 29371425)
- Ramp2 (receptor (calcitonin) activity modifying protein 2): single-cell sequencing (PMID 29371425)
- Rdx (radixin): single-cell sequencing (PMID 29371425)
- Sox7 (SRY (sex determining region Y)-box 7): single-cell sequencing (PMID 29371425)
- Tal1 (T cell acute lymphocytic leukemia 1): single-cell sequencing (PMID 29371425)
